Organism: Homo sapiens
Source: MSigDB 2026.2.Hs, GO cellular component

Members (20):
- ACTG2 (actin gamma 2, smooth muscle)
- MYBPC3 (myosin binding protein C3)
- MYH1 (myosin heavy chain 1)
- MYH10 (myosin heavy chain 10)
- MYH11 (myosin heavy chain 11)
- MYH13 (myosin heavy chain 13)
- MYH14 (myosin heavy chain 14)
- MYH15 (myosin heavy chain 15)
- MYH2 (myosin heavy chain 2)
- MYH3 (myosin heavy chain 3)
- MYH4 (myosin heavy chain 4)
- MYH6 (myosin heavy chain 6)
- MYH7 (myosin heavy chain 7)
- MYH7B (myosin heavy chain 7B)
- MYH8 (myosin heavy chain 8)
- MYH9 (myosin heavy chain 9)
- MYO18A (myosin XVIIIA)
- MYO18B (myosin XVIIIB)
- MYOM1 (myomesin 1)
- TRIM32 (tripartite motif containing 32)

Gene list: GOCC_MYOSIN_FILAMENT
myosin filament
Exact source: GO:0032982
